Organism: Homo sapiens
Source: ChEA3 tissue library, breast
Content: genes co-expressed with the factor in samples of this tissue

Co-expressed genes (300):
FGF18, CYCSP35, SPATA4, SEC63P2, HTATSF1P1, PNRC2P1, RP11-385M4.2, RP11-24B13.2, GPR35, NPM1P32, OPRK1, DNAJB5P1, AC068044.1, CNGB1, RP5-928E24.4, CAGE1, GBP1P1, FGF8, IL5RA, APOOL, ACTG1P19, AC091493.1, SLC60A2P1, ANKRD13C-DT, PIAS2,
RP11-15B24.5, GPLD1, HNF1B, ENO1P1, TBR1, SYT14, ZNF280B, HMGN1P14, RP11-43P5.1, RP11-154D6.2, RP11-31A23.1, GCNT4, RP11-597G23.1, ELAVL3, DLX5, RP11-726G23.6, CTA-21C21.1, HPRT1P3, RP11-492L8.1, USP9YP18, RP11-108F14.1, TRBV22OR9-2, RP11-356K22.1, AC087651.1, RP11-932O9.3,
ABC12-47043100G14.2, AC005042.1, AC006499.9, AC007742.3, AC008622.1, AC008641.1, AC010518.2, AC011380.1, AC012363.1, AC016734.1, AC018902.1, AC022210.1, AC026449.1, AC055866.1, AC069499.1, AC073130.2, AC098784.1, AC104581.1, AC105009.1, AL135842.1, AL138751.1, AL158839.1, AL356135.1, AP001888.1, CDY17P,
CH17-184J24.2, CH17-184J24.3, CH17-184J24.4, CH17-220P3.1, CH17-220P3.2, CH17-220P3.3, CR759815.1, CR847794.1, GPM6BP1, GPM6BP2, GU182354.3, GU182358.3, HSFY6P, HSFY7P, HSFY8P, IGHD1-1, IGHD1-14, IGHD1-20, IGHD1-26, IGHD1-7, IGHD1OR15-1A, IGHD1OR15-1B, IGHD2-21, IGHD2-8, IGHD4-11,
IGHD4-17, IGHD4-23, IGHD4-4, IGHD4OR15-4A, IGHD4OR15-4B, IGHD5-12, IGHD5-18, IGHD5-24, IGHD5-5, IGHD5OR15-5A, IGHD5OR15-5B, IGHD6-13, IGHD6-19, IGHD6-25, IGHD6-6, IGHD7-27, IGHVII-15-1, IGHVIII-22-2, MICG, NMTRS-TGA3-1, OFD1P13Y, RAB9AP2, RAB9AP5, RP1-66C13.2, RP11-145M9.2,
RP11-157B13.10, RP11-324E6.8, RP11-467N20.8, RP5-1174J21.1, RP6-166C19.18, RP6-166C19.23, ELOCP10, ELOCP11, ELOCP15, ELOCP16, ELOCP26, ELOCP34, ELOCP4, ELOCP5, ELOCP8, TRBD1, TRDD1, TRDD2, TRDD3, TRIM60P10Y, TRIM60P9Y, TSPY16P, USP9YP17, USP9YP23, USP9YP24,
WI2-1043J20.1, ZNF736P12Y, ZNF736P2Y, DLGAP5P1, IGHVIII-5-1, RP11-147B8.3, GU182339.6, AC010518.3, USP9YP22, RP11-19P22.3, TSPY18P, TSPY19P, USP9YP8, RP11-395E19.5, BPY2DP, ZNF736P4Y, AC063956.1, AC063956.2, GU182353.5, RP11-32B5.4, RP11-1437A8.2, AC126407.1, CDY15P, CTD-3216D2.4, AL162426.1,
AC010086.5, RP11-441G8.1, OR8I4P, GU182339.12, GU182347.12, RBMY2OP, RP11-344N17.13, RP11-483E23.12, RP11-536P16.11, RP11-541G7.4, RP6-166C19.12, RP6-166C19.13, RP6-166C19.15, RP6-166C19.19, RP6-166C19.21, RP11-657G5.2, BMS1P7, RP11-317O24.3, RP11-23E10.5, RP11-213L8.1, HSFY5P, TSPY21P, USP9YP30, CDY19P, USP9YP33,
USP9YP12, RP4-655C5.7, RP11-105L10.1, RP11-366N18.5, AL049872.1, RP1-37N7.7, CTC-550B14.10, CNKSR2, MTCYBP6, KRTAP9-10P, IGHVIII-67-2, MTND3P3, RP11-160K17.1, RP11-148O7.2, GU182343.5, HDAC9, USP9YP16, TRIM60P5Y, ELOCP12, ELOCP6, RBMY2UP, RP11-490P13.2, AC017019.1, GRM3, AC007322.3,
AC133104.2, RP11-822P1.1, AC087499.8, IGHV1OR16-2, USP9YP20, AL645922.1, CR753845.1, RP11-5K16.3, RP11-569H17.1, TSPY7P, MTND1P12, PRYP2, USP9YP6, RP11-56L13.6, ELOCP9, DEFA7P, LRRC4C, AC010154.2, AC009491.1, AC087651.2, RP11-109F19.1, RP4-562D20.2, XKRYP3, XKRYP6, TRAPPC2P7,
AP000351.1, RP5-1014O16.9, TRIM60P11Y, MTND4LP19, RP11-373F14.2, FHIT, RP11-101B14.4, RP11-507M3.1, RP11-408E5.8, PYY3, B3GALT1, RP11-651H2.1, BCORP1, RBMY2YP, RP11-1299A16.1, PGBD4, SLC25A48, RP11-248E9.4, RP11-468N14.8, TRIM60P3Y, TSPY20P, AC006335.6, GCM1, RP11-157B13.1, RP11-157B13.14,
RP11-473E1.1, XKRYP4, XKRYP5, LL22NC03-23C6.15, TRAPPC2P5, RP5-1193P9.4, AC004866.1, RP11-373F14.1, RP5-1051D14.2, RP11-1O2.2, TRAPPC2P9, RP11-338I24.1, AC137527.2, RP11-5C23.4, IGLJ4, RHD, RP11-366N18.2, DEFB108A, RP11-1J4.1, KRTAP9-11P, RP11-654C22.1, YWHAEP2, IGKV2-36, AC007274.2, RP11-1180F24.3

Transcription factor: DLX6 (distal-less homeobox 6)
